Organism: Rattus norvegicus
Source: Gene Ontology annotations
Aspect: molecular function
Evidence codes: IBA biological aspect of ancestor; IEA electronic annotation; ISO sequence orthology; ISS sequence or structural similarity

Genes annotated directly (8):
- Insig2 (insulin induced gene 2): enables, ISS; IEA; ISO
- Ephx1 (epoxide hydrolase 1): enables, ISS; IEA; ISO
- Gas1 (growth arrest-specific 1): enables, ISO
- Gpr183 (G protein-coupled receptor 183): enables, IEA; ISS; IBA; ISO
- Rorc (RAR-related orphan receptor C): enables, IBA; ISO
- Vma12 (vacuolar ATPase assembly factor VMA12): enables, ISS; IEA; ISO
- Rora (RAR-related orphan receptor A): enables, ISO
- Gpr141 (G protein-coupled receptor 141): enables, IEA

Genes annotated directly: enables, ISS; ISO (6):
- Cav1 (caveolin 1)
- Insig1 (insulin induced gene 1)
- Smo (smoothened, frizzled class receptor)
- Tmem97 (transmembrane protein 97)
- Vdac1 (voltage-dependent anion channel 1)
- Vdac2 (voltage-dependent anion channel 2)

GO term: oxysterol binding
Binding to oxysterol, an oxidized form of cholesterol.
Identifier: GO:0008142
Parent terms: is a sterol binding
